ZBTB7A (part 4 of 4)
Homo sapiens, Harmonizome dataset ENCODE Transcription Factor Targets

zinc finger and BTB domain containing 7A.  (NCBI Entrez Gene Database, 51341)

Link: http://www.ncbi.nlm.nih.gov/gene/51341
Set type: transcription factor
Association: target gene-transcription factor associations by binding of transcription factor near transcription start site of gene
Measurement: transcription factor DNA-binding by ChIP-seq

Genes, continued:
PLEKHH2, PLEKHH3, PLEKHJ1, PLEKHM1P1, PLEKHM2, PLEKHM3, PLEKHN1, PLEKHO1, PLEKHO2, PLIN2, PLIN3, PLIN4, PLIN5, PLK1, PLK2, PLK3, PLK4, PLK5, PLLP, PLOD1, PLOD2, PLOD3, PLP2, PLPBP, PLPP1,
PLPP2, PLPP3, PLPP6, PLPPR2, PLPPR3, PLS1, PLSCR1, PLSCR3, PLSCR4, PLTP, PLVAP, PLXDC1, PLXDC2, PLXNA2, PLXNA3, PLXNB1, PLXNB2, PLXNB3, PLXNC1, PLXND1, PM20D2, PMAIP1, PMEL, PMEPA1, PMF1,
PMF1-BGLAP, PML, PMM1, PMM2, PMPCA, PMPCB, PMS1, PMS2, PMS2P1, PMS2P3, PMS2P4, PMS2P5, PMVK, PNCK, PNISR, PNKD, PNKP, PNMA1, PNMA2, PNMA3, PNMA8A, PNMT, PNN, PNO1, PNPLA2,
PNPLA3, PNPLA4, PNPLA6, PNPLA7, PNPLA8, PNPO, PNRC1, PNRC2, POC1A, POC1B, POC1B-GALNT4, POC5, PODN, PODNL1, PODXL, PODXL2, POFUT1, POFUT2, POFUT3, POFUT4, POGK, POGLUT1, POGLUT2, POGLUT3, POGZ,
POLA2, POLB, POLD1, POLD2, POLD3, POLD4, POLDIP2, POLDIP3, POLE, POLE2, POLE3, POLE4, POLG, POLG2, POLH, POLI, POLK, POLL, POLM, POLR1B, POLR1C, POLR1D, POLR1E, POLR1G, POLR2A,
POLR2D, POLR2E, POLR2F, POLR2G, POLR2H, POLR2I, POLR2J, POLR2J2, POLR2J4, POLR2L, POLR2M, POLR3A, POLR3B, POLR3C, POLR3D, POLR3E, POLR3F, POLR3G, POLR3GL, POLR3H, POLR3K, POLRMT, POM121, POM121C, POMGNT2,
POMK, POMP, POMT1, POMT2, PON2, PON3, POP1, POP4, POP5, POP7, POPDC1, POPDC1-AS1, POPDC3, POR, PORCN, POT1, POTEKP, POU2AF3, POU2F1, POU2F2, POU3F1, POU3F2, POU3F3, POU6F1, PP14571,
PPA1, PPA2, PPAN, PPAN-P2RY11, PPARA, PPARD, PPARG, PPARGC1B, PPAT, PPCDC, PPDPF, PPFIA1, PPFIA3, PPFIBP2, PPHLN1, PPIA, PPIB, PPIC, PPIE, PPIF, PPIG, PPIH, PPIL1, PPIL2, PPIL3,
PPIL4, PPIL6, PPL, PPM1B, PPM1D, PPM1E, PPM1F, PPM1G, PPM1H, PPM1J, PPM1K, PPM1L, PPM1M, PPM1N, PPME1, PPOX, PPP1CA, PPP1CB, PPP1CC, PPP1R12A, PPP1R12B, PPP1R12C, PPP1R13B, PPP1R13L, PPP1R14A,
PPP1R14B, PPP1R14C, PPP1R15A, PPP1R15B, PPP1R16A, PPP1R16B, PPP1R1A, PPP1R1B, PPP1R2, PPP1R21, PPP1R26, PPP1R27, PPP1R35, PPP1R37, PPP1R3B, PPP1R3C, PPP1R3D, PPP1R3E, PPP1R3G, PPP1R42, PPP1R7, PPP1R8, PPP1R9A, PPP1R9B, PPP2CA,
PPP2CB, PPP2R1A, PPP2R2A, PPP2R2C, PPP2R3A, PPP2R3B, PPP2R3C, PPP2R5A, PPP2R5B, PPP2R5C, PPP2R5D, PPP2R5E, PPP3CA, PPP3CA-DT, PPP3CB, PPP3CC, PPP3R1, PPP4C, PPP4R1, PPP4R1L, PPP4R2, PPP4R3A, PPP4R3B, PPP4R4, PPP5C,
PPP6C, PPP6R1, PPP6R2, PPP6R3, PPRC1, PPT1, PPTC7, PPY2P, PRADC1, PRAG1, PRAM1, PRAME, PRAP1, PRC1, PRCC, PRCD, PRCP, PRDM1, PRDM10, PRDM10-DT, PRDM11, PRDM12, PRDM15, PRDM16, PRDM2,
PRDM4, PRDM5, PRDM6, PRDM7, PRDM8, PRDX1, PRDX2, PRDX3, PRDX5, PRDX6, PREB, PRECSIT, PRELID1, PRELID2, PRELID3A, PRELID3B, PREP, PREX1, PRF1, PRH1-PRR4, PRICKLE1, PRICKLE3, PRICKLE4, PRIM1, PRIMA1,
PRIMPOL, PRKAA1, PRKAA2, PRKAB1, PRKAB2, PRKACA, PRKACB, PRKAG1, PRKAG2, PRKAR1A, PRKAR1B, PRKAR2A, PRKAR2B, PRKCA, PRKCB, PRKCD, PRKCE, PRKCG, PRKCH, PRKCI, PRKCQ, PRKCSH, PRKCZ, PRKD1, PRKD2,
PRKDC, PRKN, PRKRA, PRKRIP1, PRKX, PRKY, PRLHR, PRM1, PRM3, PRMT1, PRMT2, PRMT2IP, PRMT3, PRMT5, PRMT6, PRMT7, PRMT8, PRMT9, PRNP, PROC, PROCA1, PRODH, PRODH2, PROM1, PRORP,
PRORSD1P, PROS1, PROSER1, PROSER2, PROSER3, PROX1, PRP4K, PRPF18, PRPF3, PRPF38A, PRPF38B, PRPF39, PRPF4, PRPF40A, PRPF40B, PRPF6, PRPF8, PRPH, PRPS1, PRPS2, PRPSAP1, PRPSAP2, PRR11, PRR12, PRR13,
PRR14, PRR14L, PRR15, PRR15L, PRR16, PRR18, PRR19, PRR29, PRR34, PRR35, PRR5, PRR5-ARHGAP8, PRR7, PRRC1, PRRC2C, PRRG2, PRRG4, PRRT1, PRRT2, PRRT3, PRRT4, PRRX2, PRSS12, PRSS21, PRSS22,
PRSS23, PRSS27, PRSS30P, PRSS33, PRSS35, PRSS36, PRSS50, PRSS56, PRSS57, PRSS8, PRTFDC1, PRTG, PRTN3, PRUNE1, PRUNE2, PRX, PRXL2A, PRXL2B, PRXL2C, PSAP, PSAT1, PSCA, PSD, PSD2, PSD3,
PSD4, PSEN1, PSEN2, PSENEN, PSIP1, PSKH1, PSMA1, PSMA3-AS1, PSMA4, PSMA6, PSMA7, PSMB1, PSMB10, PSMB3, PSMB4, PSMB7, PSMC1, PSMC2, PSMC3, PSMC3IP, PSMC4, PSMC5, PSMC6, PSMD1, PSMD10,
PSMD11, PSMD12, PSMD13, PSMD14, PSMD2, PSMD3, PSMD4, PSMD5, PSMD6, PSMD7, PSMD8, PSMD9, PSME1, PSME2, PSME3, PSME3IP1, PSME4, PSMG1, PSMG2, PSMG3, PSMG4, PSORS1C2, PSPH, PSRC1, PSTK,
PSTPIP2, PTAR1, PTBP1, PTBP2, PTBP3, PTCD1, PTCD2, PTCH1, PTCH2, PTDSS1, PTDSS2, PTEN, PTENP1, PTER, PTGDR2, PTGDS, PTGER1, PTGER2, PTGER3, PTGER4, PTGES2, PTGES3, PTGFRN, PTGIR, PTGIS,
PTGR1, PTGR2, PTGS1, PTH2, PTH2R, PTHLH, PTK2, PTK2B, PTK6, PTK7, PTMA, PTMS, PTOV1, PTP4A1, PTP4A2, PTP4A3, PTPA, PTPDC1, PTPMT1, PTPN1, PTPN11, PTPN12, PTPN14, PTPN18, PTPN2,
PTPN21, PTPN23, PTPN3, PTPN4, PTPN6, PTPN7, PTPN9, PTPRCAP, PTPRE, PTPRF, PTPRG, PTPRH, PTPRJ, PTPRK, PTPRM, PTPRN, PTPRN2, PTPRS, PTPRU, PTPRVP, PTPRZ1, PTRH1, PTRHD1, PTS, PTTG1,
PTTG1IP, PTTG2, PUDP, PUF60, PUM1, PURA, PURB, PURG, PUS1, PUS10, PUS7, PUS7L, PUSL1, PVALEF, PVR, PVT1, PWP1, PWP2, PWWP2A, PWWP2B, PXDC1, PXK, PXMP2, PXMP4, PXN,
PXT1, PXYLP1, PYCARD, PYCR1, PYCR2, PYCR3, PYDC1, PYGB, PYGL, PYGM, PYGO1, PYGO2, PYROXD1, PYROXD2, PYY, PYY2, QARS, QDPR, QKI, QNG1, QPCT, QPCTL, QPRT, QRFP, QRICH1,
QRSL1, QSER1, QSOX1, QSOX2, QTGAL, QTMAN, QTRT1, R3HCC1, R3HCC1L, R3HDM1, R3HDM4, RAB10, RAB11A, RAB11B, RAB11FIP1, RAB11FIP2, RAB11FIP3, RAB11FIP4, RAB11FIP5, RAB12, RAB13, RAB14, RAB15, RAB17, RAB18,
RAB19, RAB1A, RAB1B, RAB20, RAB21, RAB22A, RAB23, RAB24, RAB26, RAB27A, RAB28, RAB29, RAB2A, RAB2B, RAB30, RAB31, RAB32, RAB33B, RAB34, RAB35, RAB36, RAB39A, RAB3A, RAB3B, RAB3D,
RAB3GAP1, RAB3GAP2, RAB3IL1, RAB3IP, RAB40B, RAB40C, RAB42, RAB43, RAB4A, RAB4B, RAB4B-EGLN2, RAB5A, RAB5B, RAB5C, RAB5IF, RAB6A, RAB6B, RAB7A, RAB8A, RAB8B, RAB9A, RABAC1, RABEP1, RABEP2, RABEPK,
RABGAP1, RABGAP1L, RABGEF1, RABGGTA, RABIF, RABL3, RABL6, RAC1, RAC2, RAC3, RACGAP1, RACK1, RAD1, RAD17, RAD21, RAD21-AS1, RAD21L1, RAD23A, RAD23B, RAD50, RAD51, RAD51AP2, RAD51C, RAD51D, RAD51L3-RFFL,
RAD52, RAD54B, RAD54L, RAD54L2, RAD9A, RAD9B, RADIL, RAE1, RAET1K, RAF1, RAI1, RAI14, RAI2, RALA, RALB, RALBP1, RALGAPA1, RALGAPA2, RALGAPB, RALGDS, RALGPS1, RALGPS2, RALY, RAMP1, RAMP2,
RAMP3, RAN, RANBP1, RANBP10, RANBP2, RANBP3, RANBP6, RANBP9, RANGAP1, RANGRF, RAP1A, RAP1B, RAP1GAP, RAP1GAP2, RAP1GDS1, RAP2A, RAP2B, RAP2C, RAPGEF1, RAPGEF3, RAPGEF4, RAPGEF6, RAPGEFL1, RAPH1, RARA,
RARB, RARG, RARRES2, RASA1, RASA2, RASA3, RASA4, RASAL1, RASAL2, RASD1, RASD2, RASEF, RASGEF1B, RASGEF1C, RASGRP1, RASGRP2, RASGRP4, RASIP1, RASL10A, RASL10B, RASL11A, RASL11B, RASL12, RASSF1, RASSF10,
RASSF2, RASSF3, RASSF4, RASSF5, RASSF7, RASSF8, RAVER1, RAVER2, RAX2, RB1, RB1CC1, RBAK, RBAK-RBAKDN, RBBP4, RBBP5, RBBP6, RBBP7, RBBP8, RBBP8NL, RBCK1, RBFA, RBFOX2, RBKS, RBL1, RBL2,
RBM10, RBM11, RBM12, RBM12B, RBM12B-AS1, RBM14, RBM14-RBM4, RBM15, RBM15B, RBM17, RBM18, RBM19, RBM20, RBM22, RBM23, RBM24, RBM25, RBM26, RBM26-AS1, RBM27, RBM28, RBM3, RBM33, RBM34, RBM38,
RBM39, RBM4, RBM42, RBM43, RBM45, RBM47, RBM48, RBM4B, RBM5, RBM6, RBM7, RBM8A, RBMS1, RBMX, RBMXL1, RBP1, RBP4, RBP5, RBP7, RBPJ, RBPJL, RBPMS, RBPMS2, RBSN, RBX1,
RC3H2, RCAN1, RCAN2, RCAN3, RCAN3AS, RCBTB1, RCBTB2, RCC2, RCCD1, RCE1, RCHY1, RCL1, RCN1, RCN2, RCN3, RCOR1, RCOR2, RCOR3, RCSD1, RDH10, RDH13, RDH14, RDH5, RDM1, RDX,
RECK, RECQL, RECQL4, RECQL5, REDIC1, REEP1, REEP2, REEP3, REEP4, REEP5, REEP6, REL, RELA, RELB, RELCH, RELL1, RELL2, RELN, RELT, REM1, RENBP, REPIN1, REPS1, REPS2, RER1,
RERE, RERG, RESF1, REST, RETREG2, RETREG3, RETSAT, REV1, REV3L, REX1BD, REXO1, REXO2, REXO4, RFC1, RFC2, RFC3, RFC4, RFC5, RFESD, RFFL, RFK, RFNG, RFPL2, RFT1, RFWD3,
RFX1, RFX2, RFX3, RFX4, RFX5, RFX6, RFX7, RFXANK, RFXAP, RGCC, RGL1, RGL2, RGL3, RGMB, RGP1, RGS10, RGS11, RGS17, RGS19, RGS2, RGS5, RGS9, RGS9BP, RHBDD1, RHBDD2,
RHBDD3, RHBDF1, RHBDF2, RHBDL1, RHBDL2, RHBDL3, RHBG, RHEB, RHEBL1, RHNO1, RHOA, RHOB, RHOBTB1, RHOBTB3, RHOC, RHOD, RHOF, RHOG, RHOQ, RHOT1, RHOT2, RHOV, RHPN1, RHPN1-AS1, RHPN2,
RIBC1, RIC1, RIC8A, RIC8B, RICTOR, RIDA, RIF1, RILP, RILPL1, RILPL2, RIMKLA, RIMKLB, RIMOC1, RIMS2, RIMS3, RIMS4, RIN1, RIN3, RING1, RINL, RINT1, RIOK1, RIOK3, RIOX1, RIOX2,
RIPK2, RIPK4, RIPOR1, RIPOR2, RIPOR3, RIPPLY3, RIT1, RITA1, RLF, RLIG1, RLN3, RMC1, RMDN1, RMDN3, RMI1, RMI2, RMND1, RMND5A, RMND5B, RMP64, RMRP, RNASE1, RNASE4, RNASE8, RNASEH1,
RNASEH2A, RNASEH2B, RNASEH2C, RNASEK, RNASEK-C17orf49, RNASET2, RND2, RND3, RNF10, RNF103, RNF103-CHMP3, RNF11, RNF111, RNF114, RNF115, RNF121, RNF122, RNF123, RNF125, RNF126, RNF130, RNF138, RNF138P1, RNF139, RNF141,
RNF144A, RNF145, RNF146, RNF149, RNF150, RNF151, RNF152, RNF157, RNF166, RNF167, RNF168, RNF169, RNF170, RNF175, RNF180, RNF181, RNF182, RNF185, RNF187, RNF19A, RNF19B, RNF2, RNF20, RNF207, RNF208,
RNF213, RNF214, RNF215, RNF216, RNF216P1, RNF217-AS1, RNF220, RNF223, RNF224, RNF24, RNF25, RNF26, RNF31, RNF32, RNF32-DT, RNF34, RNF38, RNF39, RNF4, RNF40, RNF41, RNF43, RNF44, RNF5P1, RNF6,
RNF7, RNF8, RNFT1, RNFT2, RNGTT, RNH1, RNMT, RNPC3, RNPEP, RNPEPL1, RNPS1, RNU11, RNU12, RNU4ATAC, RNU6ATAC, ROBO2, ROBO3, ROCK1, ROCK1P1, ROCK2, ROGDI, ROM1, ROMO1, ROPN1L, ROR1,
ROR2, RORA, RP2, RP9, RP9P, RPA1, RPA2, RPAIN, RPAP1, RPAP2, RPAP3, RPF1, RPF2, RPGR, RPGRIP1L, RPH3A, RPH3AL, RPIA, RPL10, RPL10A, RPL12, RPL13, RPL13A, RPL13AP5, RPL15,
RPL18, RPL18A, RPL22, RPL23A, RPL23AP53, RPL26, RPL26L1, RPL27, RPL27A, RPL28, RPL29, RPL3, RPL31, RPL35, RPL36, RPL36A, RPL36A-HNRNPH2, RPL36AL, RPL37, RPL37A, RPL38, RPL39L, RPL3L, RPL41, RPL5,
RPL7, RPL7A, RPL7L1, RPL8, RPLP0, RPLP1, RPLP2, RPN1, RPN2, RPP14, RPP25, RPP25L, RPP38, RPP38-DT, RPP40, RPPH1, RPRD1A, RPRD1B, RPRD2, RPRM, RPRML, RPS10, RPS10-NUDT3, RPS11, RPS12,
RPS14, RPS15, RPS16, RPS17, RPS19, RPS19BP1, RPS2, RPS20, RPS21, RPS23, RPS24, RPS25, RPS27, RPS27A, RPS27L, RPS28, RPS2P32, RPS3A, RPS5, RPS6, RPS6KA1, RPS6KA3, RPS6KA4, RPS6KA5, RPS6KB1,
RPS6KB2, RPS6KC1, RPS6KL1, RPS7, RPS8, RPSA, RPSA2, RPTOR, RPUSD1, RPUSD2, RPUSD3, RPUSD4, RRAD, RRAGA, RRAGB, RRAGC, RRAGD, RRAS, RRBP1, RREB1, RRM1, RRM2, RRM2B, RRN3P3, RRP1,
RRP12, RRP15, RRP1B, RRP36, RRP7A, RRP7BP, RRP8, RRP9, RRS1, RSAD1, RSBN1, RSBN1L, RSF1, RSL24D1, RSPH1, RSPH14, RSPH3, RSPH6A, RSPO3, RSPRY1, RSRC1, RSRP1, RSU1, RTBDN, RTCA,
RTEL1, RTEL1-TNFRSF6B, RTF1, RTF2, RTKN, RTKN2, RTL10, RTL6, RTL8A, RTL8B, RTL8C, RTN2, RTN3, RTN4, RTN4IP1, RTN4R, RTN4RL1, RTN4RL2, RTRAF, RTTN, RUBCN, RUBCNL, RUFY1, RUFY2, RUMY2,
RUNDC1, RUNDC3A, RUNDC3B, RUNX3, RUSC1, RUSC1-AS1, RUSC2, RUSF1, RUVBL1, RUVBL2, RWDD1, RWDD2A, RWDD2B, RWDD3, RWDD4, RXFP3, RXRA, RYBP, RYK, RYR1, S100A1, S100A10, S100A11, S100A13, S100A14,
S100A16, S100A2, S100A3, S100A4, S100P, S100PBP, S100Z, S1PR1, S1PR2, S1PR4, S1PR5, SAAL1, SAC3D1, SACK1A, SACK1B, SACK1D, SACK1E, SACK1F, SACK1G, SACK1H, SACM1L, SAE1, SAFB, SAFB2, SAGE1,
SALL1, SALL4, SAMD1, SAMD10, SAMD11, SAMD12, SAMD12-AS1, SAMD13, SAMD14, SAMD15, SAMD4A, SAMD4B, SAMD5, SAMD8, SAMHD1, SAMM50, SAMTOR, SANBR, SAP130, SAP25, SAP30, SAP30BP, SAP30L, SAPCD2, SAR1A,
SAR1B, SARDH, SARM1, SARS1, SARS2, SART1, SART3, SASH1, SASS6, SAT1, SAT2, SATB2, SAV1, SAXO2, SAXO4, SAXO6, SAYSD1, SBF1, SBF2, SBK1, SBK2, SBK3, SBNO2, SBSPON, SC5D,
SCAF1, SCAF11, SCAF4, SCAF8, SCAI, SCAMP1, SCAMP2, SCAMP3, SCAMP4, SCAMP5, SCAND1, SCAND2P, SCAP, SCARA3, SCARB1, SCARB2, SCARF1, SCARF2, SCARNA13, SCARNA16, SCARNA17, SCARNA2, SCCPDH, SCD, SCD5,
SCFD1, SCG3, SCG5, SCGB1B2P, SCGB1C1, SCGB3A1, SCLT1, SCLY, SCMH1, SCML2, SCN1B, SCN3B, SCN4A, SCN4B, SCN5A, SCN8A, SCN9A, SCNM1, SCNN1A, SCNN1D, SCO1, SCO2, SCPEP1, SCRIB, SCRN1,
SCRN2, SCRN3, SCRT1, SCRT2, SCT, SCUBE1, SCUBE2, SCUBE3, SCYL1, SCYL2, SCYL3, SDC1, SDC2, SDC3, SDC4, SDCBP, SDCCAG8, SDE2, SDF2, SDF2L1, SDF4, SDHA, SDHAF1, SDHAF2, SDHAF3,
SDHAF4, SDHAP1, SDHAP2, SDHAP3, SDHB, SDHC, SDHD, SDK1, SDK2, SDR39U1, SDS, SDSL, SEC11A, SEC11C, SEC13, SEC14L1, SEC14L3, SEC14L4, SEC14L5, SEC16A, SEC22A, SEC22B, SEC22C, SEC23A, SEC23B,
SEC23IP, SEC24A, SEC24B, SEC24B-AS1, SEC24C, SEC24D, SEC31A, SEC61A2, SEC61B, SEC62, SEC63, SECISBP2, SECISBP2L, SECTM1, SEH1L, SEL1L3, SELENOF, SELENOH, SELENOI, SELENOM, SELENON, SELENOO, SELENOT, SELENOV, SELENOW,
SELPLG, SEM1, SEMA3B, SEMA3C, SEMA3F, SEMA3G, SEMA4B, SEMA4C, SEMA4F, SEMA4G, SEMA5A, SEMA5B, SEMA6A, SEMA6B, SEMA6C, SEMA7A, SENP1, SENP2, SENP3, SENP3-EIF4A1, SENP5, SENP6, SENP7, SEPHS1, SEPHS2,
SEPSECS, SEPT5-GP1BB, SEPTIN1, SEPTIN10, SEPTIN11, SEPTIN12, SEPTIN2, SEPTIN3, SEPTIN5, SEPTIN6, SEPTIN7, SEPTIN7P2, SEPTIN7P9, SEPTIN8, SEPTIN9, SERAC1, SERBP1, SERF2, SERF2-C15ORF63, SERGEF, SERHL, SERHL2, SERINC4, SERINC5, SERP1,
SERP2, SERPINA1, SERPINA6, SERPINB1, SERPINB6, SERPINB8, SERPINB9, SERPINE1, SERPINE2, SERPINF1, SERPINF2, SERPING1, SERPINH1, SERPINI1, SERTAD1, SERTAD2, SERTAD3, SERTAD4, SERTAD4-AS1, SESN1, SESN2, SESN3, SESTD1, SETBP1, SETD1A,
SETD1B, SETD2, SETD3, SETD4, SETD5, SETD6, SETD7, SETD9, SETDB1, SETDB2, SETMAR, SETX, SEZ6, SEZ6L2, SF1, SF3A2, SF3A3, SF3B1, SF3B2, SF3B3, SF3B6, SFI1, SFMBT1, SFMBT2, SFN,
SFPQ, SFR1, SFRP2, SFRP5, SFSWAP, SFT2D1, SFT2D2, SFT2D3, SFTPC, SFXN1, SFXN2, SFXN3, SFXN4, SFXN5, SGCB, SGCE, SGF29, SGIP1, SGK3, SGMS1, SGMS2, SGO1, SGO2, SGPL1, SGPP1,
SGPP2, SGSH, SGSM1, SGSM2, SGSM3, SGTA, SGTB, SH2B1, SH2B2, SH2B3, SH2D2A, SH2D3A, SH2D3C, SH2D4A, SH2D4B, SH2D5, SH2D6, SH3BGR, SH3BGRL2, SH3BGRL3, SH3BP1, SH3BP2, SH3BP4, SH3BP5L, SH3GL1,
SH3GL3, SH3GLB1, SH3GLB2, SH3KBP1, SH3PXD2A, SH3PXD2B, SH3RF1, SH3RF2, SH3RF3, SH3TC1, SH3YL1, SHANK1, SHANK3, SHARPIN, SHB, SHBG, SHC1, SHC2, SHCBP1, SHD, SHE, SHF, SHFL, SHH, SHISA3,
SHISA4, SHISA5, SHISA7, SHISA8, SHISAL2B, SHKBP1, SHLD1, SHLD2, SHMT1, SHMT2, SHOC2, SHOX2, SHPK, SHPRH, SHROOM1, SHTN1, SIAH1, SIAH2, SIDT1, SIDT2, SIGIRR, SIGLEC10, SIGLEC12, SIGLEC14, SIGLEC17P,
SIGMAR1, SIK1, SIK2, SIK3, SIL1, SIM1, SIM2, SIMC1, SIN3A, SIN3B, SINHCAF, SIPA1, SIPA1L3, SIRAL1, SIRAL2, SIRPA, SIRT1, SIRT2, SIRT3, SIRT5, SIRT6, SIRT7, SIT1, SIVA1, SIX1,
SIX2, SIX4, SIX5, SIX6, SKA1, SKA2, SKA3, SKAP2, SKI, SKIDA1, SKIL, SKP1, SKP2, SLA2, SLAIN1, SLAIN2, SLBP, SLC10A4, SLC10A7, SLC11A1, SLC11A2, SLC12A2, SLC12A4, SLC12A5, SLC12A6,
SLC12A7, SLC12A8, SLC12A9, SLC13A5, SLC15A1, SLC15A4, SLC16A1, SLC16A10, SLC16A11, SLC16A13, SLC16A14, SLC16A3, SLC16A5, SLC16A6, SLC16A9, SLC17A5, SLC17A7, SLC17A9, SLC18A2, SLC18A3, SLC18B1, SLC19A1, SLC19A2, SLC1A1, SLC1A4,
SLC1A5, SLC20A1, SLC20A2, SLC22A15, SLC22A17, SLC22A20P, SLC22A23, SLC22A3, SLC22A31, SLC22A4, SLC22A5, SLC22A7, SLC23A1, SLC25A1, SLC25A10, SLC25A11, SLC25A12, SLC25A13, SLC25A14, SLC25A15, SLC25A16, SLC25A17, SLC25A19, SLC25A20, SLC25A21,
SLC25A22, SLC25A23, SLC25A24, SLC25A25, SLC25A28, SLC25A29, SLC25A30, SLC25A32, SLC25A33, SLC25A34, SLC25A35, SLC25A36, SLC25A37, SLC25A38, SLC25A39, SLC25A4, SLC25A40, SLC25A42, SLC25A43, SLC25A45, SLC25A46, SLC25A5, SLC25A5-AS1, SLC25A51, SLC25A6,
SLC26A1, SLC26A10P, SLC26A11, SLC26A4, SLC26A5, SLC26A6, SLC27A1, SLC27A2, SLC27A3, SLC27A4, SLC27A5, SLC27A6, SLC29A1, SLC29A2, SLC29A3, SLC29A4, SLC2A1, SLC2A10, SLC2A11, SLC2A13, SLC2A3, SLC2A4, SLC2A4RG, SLC2A5, SLC2A6,
SLC2A8, SLC30A1, SLC30A10, SLC30A2, SLC30A3, SLC30A4, SLC30A5, SLC30A6, SLC30A7, SLC30A9, SLC31A1, SLC31A2, SLC32A1, SLC33A1, SLC33A2, SLC34A2, SLC34A3, SLC35A1, SLC35A3, SLC35A4, SLC35A5, SLC35B1, SLC35B2, SLC35B3, SLC35B4,
SLC35C1, SLC35D1, SLC35D2, SLC35D3, SLC35E1, SLC35E2A, SLC35E2B, SLC35E3, SLC35E4, SLC35F1, SLC35F2, SLC35F3, SLC35F4, SLC35F5, SLC35F6, SLC35G1, SLC35G2, SLC35G6, SLC35H1, SLC36A4, SLC37A3, SLC37A4, SLC38A1, SLC38A10, SLC38A2,
SLC38A3, SLC38A4, SLC38A5, SLC38A6, SLC38A8, SLC38A9, SLC39A1, SLC39A10, SLC39A11, SLC39A13, SLC39A14, SLC39A3, SLC39A4, SLC39A5, SLC39A6, SLC39A8, SLC3A2, SLC40A1, SLC41A1, SLC43A1, SLC43A2, SLC43A3, SLC44A1, SLC44A2, SLC44A3,
SLC45A3, SLC46A1, SLC47A1, SLC47A2, SLC48A1, SLC49A3, SLC49A4, SLC4A1, SLC4A11, SLC4A1AP, SLC4A2, SLC4A3, SLC4A4, SLC4A8, SLC50A1, SLC51A, SLC51B, SLC52A2, SLC5A1, SLC5A11, SLC5A3, SLC5A5, SLC5A6, SLC60A1, SLC60A2,
SLC61A1, SLC66A1, SLC66A2, SLC66A3, SLC67A1, SLC67A1-AS, SLC67A2, SLC6A11, SLC6A12, SLC6A13, SLC6A19, SLC6A3, SLC6A6, SLC6A8, SLC6A9, SLC71A1, SLC71A2, SLC71A3P, SLC75A1, SLC7A1, SLC7A10, SLC7A2, SLC7A4, SLC7A5, SLC7A5P1,
SLC7A5P2, SLC7A6, SLC7A6OS, SLC7A8, SLC8A2, SLC8B1, SLC9A1, SLC9A2, SLC9A3, SLC9A3-OT1, SLC9A5, SLC9A6, SLC9A8, SLC9B1, SLC9B2, SLCO2A1, SLCO3A1, SLCO4A1, SLCO4C1, SLCO5A1, SLEAR, SLF1, SLF2, SLFN13, SLIRP-OT1,
SLIT1, SLIT2, SLIT3, SLITRK5, SLK, SLMAP, SLMO2-ATP5E, SLTM, SLU7, SLURP1, SLX4, SLX4IP, SLX9, SMAD1, SMAD2, SMAD3, SMAD4, SMAD5, SMAD5-AS1, SMAD6, SMAD7, SMAD9, SMAGP, SMAP1, SMAP2,
SMARCA1, SMARCA2, SMARCA4, SMARCA5, SMARCAD1, SMARCAL1, SMARCB1, SMARCC1, SMARCC2, SMARCD1, SMARCD2, SMARCD3, SMARCE1, SMC1A, SMC2, SMC3, SMC4, SMC6, SMCHD1, SMCO4, SMCR5, SMCR8, SMDT1, SMG1, SMG5,
SMG6, SMG7, SMG7-AS1, SMG8, SMG9, SMIM10, SMIM10L2A, SMIM10L2B, SMIM11, SMIM12, SMIM13, SMIM14, SMIM15, SMIM19, SMIM20, SMIM24, SMIM29, SMIM3, SMIM45, SMIM7, SMIM8, SMNDC1, SMO, SMOC1, SMOC2,
SMOX, SMPD1, SMPD2, SMPD3, SMPD4, SMPDL3A, SMPDL3B, SMS, SMTN, SMTNL2, SMU1, SMUG1, SMURF1, SMURF2, SMYD2, SMYD3, SMYD4, SMYD5, SNAI1, SNAI3, SNAP23, SNAP25, SNAP29, SNAP47, SNAP91,
SNAPC2, SNAPC4, SNAPC5, SNAPIN, SNAR-G1, SNCA, SNCAIP, SNCB, SNCG, SND1, SNED1, SNF8, SNHG1, SNHG10, SNHG11, SNHG12, SNHG15, SNHG20, SNHG28, SNHG29, SNHG32, SNHG4, SNHG6, SNHG7, SNHG8,
SNHG9, SNN, SNORA10, SNORA13, SNORA14A, SNORA14B, SNORA16A, SNORA17A, SNORA17B, SNORA24, SNORA26, SNORA37, SNORA38, SNORA3A, SNORA44, SNORA48, SNORA50C, SNORA55, SNORA57, SNORA6, SNORA60, SNORA64, SNORA67, SNORA70, SNORA71D,
SNORA71E, SNORA78, SNORA80B, SNORA84, SNORA9, SNORC, SNORD101, SNORD104, SNORD110, SNORD124, SNORD12B, SNORD12C, SNORD139, SNORD1C, SNORD2, SNORD24, SNORD25, SNORD26, SNORD27, SNORD28, SNORD32A, SNORD33, SNORD34, SNORD35A, SNORD35B,
SNORD42B, SNORD43, SNORD46, SNORD48, SNORD49A, SNORD49B, SNORD52, SNORD54, SNORD55, SNORD60, SNORD61, SNORD68, SNORD74, SNORD75, SNORD76, SNORD77, SNORD83A, SNORD83B, SNORD88C, SNORD95, SNORD96A, SNPH, SNRK, SNRNP200, SNRNP25,
SNRNP35, SNRNP40, SNRNP48, SNRNP70, SNRPA, SNRPA1, SNRPC, SNRPD1, SNRPD2, SNRPD3, SNRPE, SNTA1, SNTB1, SNTB2, SNTG2, SNU13, SNUPN, SNURF, SNW1, SNX1, SNX10, SNX11, SNX13, SNX14, SNX15,
SNX16, SNX17, SNX18, SNX19, SNX2, SNX21, SNX22, SNX24, SNX25, SNX27, SNX29, SNX3, SNX30, SNX33, SNX4, SNX5, SNX6, SNX7, SNX8, SNX9, SOAT1, SOAT2, SOBP, SOCS1, SOCS2,
SOCS3, SOCS5, SOCS6, SOCS7, SOD1, SOD2, SON, SORBS1, SORBS3, SORCS2, SORD, SORL1, SORT1, SOS1, SOS2, SOWAHA, SOWAHB, SOWAHC, SOWAHD, SOX10, SOX12, SOX13, SOX18, SOX4, SOX5,
SOX8, SOX9, SP1, SP100, SP2, SP3, SP4, SP5, SP8, SP9, SPA17, SPACA5, SPACA6, SPACA9, SPACDR, SPAG1, SPAG17, SPAG4, SPAG5, SPAG5-AS1, SPAG7, SPAG9, SPART-AS1, SPAST, SPATA12,
SPATA13, SPATA2, SPATA20, SPATA24, SPATA2L, SPATA33, SPATA6, SPATA7, SPATC1L, SPATS1, SPATS2, SPATS2L, SPC24, SPCS1, SPCS2, SPCS3, SPDEF, SPDL1, SPDYC, SPECC1, SPECC1L, SPEN, SPEN-AS1, SPG11, SPG21,
SPG7, SPHK1, SPHK2, SPI1, SPIB, SPIDR, SPIN1, SPIN2B, SPIN3, SPIN4, SPINDOC, SPINK2, SPINT1, SPINT2, SPIRE1, SPIRE2, SPMIP3, SPMIP4, SPN, SPNS1, SPNS2, SPO11, SPOCD1, SPOCK1, SPOCK2,
SPOP, SPOPL, SPOUT1, SPPL2A, SPPL2B, SPPL3, SPR, SPRED1, SPRED2, SPRED3, SPRING1, SPRTN, SPRY2, SPRY4, SPRYD3, SPRYD4, SPRYD7, SPSB1, SPSB2, SPSB3, SPSB4, SPTAN1, SPTBN1, SPTBN2, SPTBN4,
SPTBN5, SPTLC1, SPTLC2, SPTSSA, SPTY2D1, SPX, SQLE, SQOR, SQSTM1, SRA1, SRARP, SRC, SRCAP, SRCIN1, SRD5A1, SRD5A3, SREBF1, SREBF2, SREK1, SREK1IP1, SRF, SRFBP1, SRGAP1, SRM, SRMS,
SRP14, SRP19, SRP54, SRP68, SRP72, SRP9, SRPK1, SRPK2, SRPRA, SRR, SRRD, SRRM1, SRRM2, SRRM3, SRRM4, SRRT, SRSF1, SRSF10, SRSF11, SRSF12, SRSF2, SRSF3, SRSF4, SRSF5, SRSF6,
SRSF7, SRSF8, SRSF9, SRXN1, SS18, SS18L1, SS18L2, SSB, SSBP1, SSBP2, SSBP3, SSBP4, SSC4D, SSC5D, SSH1, SSH2, SSH3, SSNA1, SSPN, SSPOP, SSR1, SSR2, SSR3, SSR4, SSR4P1,
SSRP1, SSTR2, SSU72, SSUH2, SSX2IP, ST13, ST14, ST20, ST20-AS1, ST20-MTHFS, ST3GAL1, ST3GAL2, ST3GAL3, ST3GAL4, ST3GAL5, ST3GAL6, ST6GAL1, ST6GAL2, ST6GALNAC2, ST6GALNAC4, ST6GALNAC6, ST7, ST7-AS1, ST7-OT4, ST7L,
ST8SIA1, ST8SIA2, ST8SIA6, STAB1, STAC, STAC2, STAG1, STAG2, STAG3, STAG3L2, STAG3L4, STAM, STAM2, STAMBP, STAMBPL1, STAP2, STAR, STARD10, STARD3, STARD3NL, STARD4, STARD5, STARD7, STARD9, STAT1,
STAT2, STAT3, STAT5A, STAT5B, STAT6, STAU1, STAU2, STBD1, STC2, STEAP1, STEAP1B, STEAP2, STEAP3, STIL, STIM1, STIM2, STIP1, STK10, STK11, STK11IP, STK16, STMP1, STN1, STPG3, STUM,
SVBP, TAMALIN, TASOR, TASOR2, TEDC1, TEDC2, TEKTIP1, TENT2, TENT4A, TENT4B, TENT5A, TENT5B, TENT5C, TEPSIN, TESMIN, THAP12, TIMCC, TIMM29, TLCD3A, TLE5, TLNRD1, TMEM121B, TMEM131L, TMEM132E-DT, TMEM250,
TMEM266, TMEM267, TMEM268, TMEM272, TMEM277P, TMEM94, TMT1A, TMT1B, TNFRSF10A-DT, TOP6BL, TRAPPC14, TRIR, TRMO, TSLIG2, TSLIG3A, TSLIG3B, TSLIG3C, TSPOAP1, TWNK, UQCC4, UQCC5, UQCC6, USF3, UTP4, VCF1,
VCF2, VIRMA, VPS26C, VPS35L, VPS50, VSIR, WASHC2A, WASHC2C, WASHC3, WASHC4, WASHC5, WDCP, WHRN, XTBD1, YJU2, YJU2B, YWHAH-AS1, ZBED11, ZBED8L, ZFTA, ZFTRAF1, ZNF22-AS1, ZNRD2
